Organism: Macaca mulatta
Source: Gene Ontology annotations
Aspect: biological process
Evidence codes: IEA electronic annotation

Genes annotated directly (2):
- PNPT1 (polyribonucleotide nucleotidyltransferase 1): involved in, IEA
- STARD7 (StAR related lipid transfer domain containing 7): involved in, IEA

Further genes annotated to more specific terms (25):
ABCD1, ACTN3, ARL2, CBFA2T3, COXFA4L2, ETFRF1, IDE, IFNAR1, IFNLR1, ISCU, MACROH2A1, MLXIPL, NOP53, OPN3, PARK7, PINK1, PRELID1, RHOA, SHMT2, SIRT3, TEFM, TRAP1, TRPV4, UQCC2, VCP

GO term: regulation of cellular respiration
Any process that modulates the frequency, rate or extent of cellular respiration, the enzymatic release of energy from organic compounds.
Identifier: GO:0043457
Parent terms: is a regulation of generation of precursor metabolites and energy
Regulates: regulates cellular respiration
Child terms with annotated genes: negative regulation of cellular respiration (6); positive regulation of cellular respiration (8); regulation of aerobic respiration (20)
